# Generalized osteoarthritis

Organism: Homo sapiens
Source: DisGeNET, all sources
Class: Disease or Syndrome

Score below 0.1, mostly text-mined (63):
COL2A1, IL1B, ESR1, HFE, HLA-A, IGF1, IL1A, SMAD3, MMP1, VDR, SERPINA3, BID, BMP2, BMP4, BMPR1A, CALCA, CLU, CNGB1, COL9A1, CRK, MAPK14, CTNNB1, DNASE1L3, DNMT1, DNMT3B,
PTK2B, LRRC32, GH1, GHR, HCK, HLA-B, HLA-DRB1, MEFV, MGP, MMP3, MMP13, NODAL, NOTCH1, PHB1, SERPINA1, PITX1, MAPK1, PTH2R, ROM1, CCL8, SFRP4, SPP1, TNFAIP6, VEGFA, AIMP2,
GDF5, MAPKAPK2, GRAP2, NAMPT, AHSA1, TPSG1, PART1, RNF19A, POLDIP2, GNL3, MICAL3, TLR10, MIR146A

UMLS: C1384584
